Organism: Homo sapiens
Source: ChEA3 tissue library, innate immunity
Content: genes co-expressed with the factor in samples of this tissue

Co-expressed genes (300):
FAM228B, TMEM212, ASB3, SLC35A3, WDPCP, CYP46A1, ADAM32, FRK, TBC1D8B, TRIML2, SULT1B1, ZBTB25, HERC2P8, ZNF70, CYP3A5, HERC2P5, NOPCHAP1, GRAMD4P3, USP8, ADAMTSL3, CHST6, MGA, MIPOL1, CFAP54, GSDMB,
ZNF562, RPAP2, PTGR3, KLRD1, HTN1, SLC3A1, PGBD4, ZSCAN30, ANKRD36BP2, CNDP1, GSTO2, DNASE1, CDKL5, CCDC122, ZNF397, KPNA5, FSIP2, SPATA17, EEF1A1P31, MCF2L2, KCNB1, SKINT1L, AC008565.1, RASEF, SLC24A2,
RAD54L2, PGM5P2, MYLK3, AAK1, ERBB3, NAALADL2, ARID5B, NPFFR1, SPP2, ZBTB8B, ABCC9, RP11-111M22.2, MAB21L3, PLAG1, COL8A1, KAT7, ZNF546, PKP2, U2AF1L4, FAM241A, HNRNPA1P54, EYA1, ZC3H8, FGF8, SHH,
EXPH5, AC004386.4, KCNE4, SHISA2, ARHGEF26, ASTN2, NEUROD1, ANKS1B, MANSC1, TMEM45A, RP11-358L22.2, TRIM73, TTLL5, RP11-24B13.2, WHAMMP2, KIAA1328, MGAT4C, CEP41, ZNF26, SRGAP1, ZNF891, NEDD4, FGF13, NEK5, RPS6KA5,
REXO1L1P, ORC4, OSBPL6, DPP6, CHST12, SCYL3, SPINK9, Z97634.3, RP5-928E24.4, NMD3, ATP10B, SLC9A4, TRMT9B, HERC4, RP11-324H7.1, MARCKSL1P2, CTD-2062F14.2, RP11-38O23.4, SLC13A5, AC006509.7, YAF2, CPEB1, SHOX, AP002962.1, PCDHA5,
ZNF121, ANK3, EFCAB12, CLDN11, PLD5, TOGARAM2, PPP1R13L, SIX3, AKR1B15, LCLAT1, RP11-354K4.1, ZNF462, CDH19, FBXO15, POTEC, ETFBKMT, CFAP69, CTD-2521M24.4, CCDC169, GUSBP3, COMP, RIMS2, CFAP92, FAM221A, GJD2,
ODF2L, AFG2A, RP11-229P13.2, SLC4A1, ZNF426, EFHC1, CYB5R5, ZNF493, CA5A, METTL8, TRIM41, CDIN1, GDPGP1, FANCD2, MINAR2, DCD, TRIM59, RPS3AP46, GEMIN6, RNF152, ZDHHC15, MARVELD2, HEPACAM, SAG, GOLGA2P5,
TTC19, CNOT7, AC009060.1, KLHL30, TFAP4, PCDHB1, TMEM182, OR9Q1, SLC25A16, GCNT3, PDZD8, RP11-325O24.5, PRKAR2A, SLC60A2P1, PRSS27, GOLGA6L6, ZNF688, BMPR1B, PCSK5, ANKRD30B, KCNV1, RIC8B, MMS22L, HSD17B2, SLX4IP,
LMOD3, ZNF829, RP5-994D16.11, GPLD1, ZBTB8A, RP11-307A17.2, LIX1, VSIG10, ZNF527, C4orf36, INPP5F, GYG2P1, ZNF665, SENP5, CRPPA, EFCAB6, UBXN6, SLC30A7, GPALPP1, GANC, GNRHR2, H4C15, ZNF8, TFDP2, ZNF791,
RP11-154D6.2, RHD, ZNF431, RAD52, WTIP, KIR3DX1, STPG1, TNR, CCBE1, PRRT2, ZNG1C, COG8, C2CD3, CYP2C9, SPIRE2, CFAP74, FAM107A, RP11-93O17.2, PCSK7, RNFT2, SCRG1, ONECUT3, ELAPOR1, GLIPR1L2, RP11-628J14.1,
PLXDC1, ZC3H11D, COL28A1, NHSL1, ZNF280B, C15orf40, YIPF4, MIX23, MS4A2, AC073065.3, SACK1F, ZNF66, NPIPB4, EFNA5, KCNJ6, DEPDC4, SPATA6L, FBXL17, CCDC144A, DNAJC22, PLPP2, ZNF471, SMAD2, ALG14, SCAND2P,
ACVR2B, RP3-449O17.1, BTBD9, SPTLC3, RP11-749H20.3, RBM22P2, WDR31, TSPAN10, CCT6B, SLC35E3, CCNI2, EML6, CCNB3P1, RP11-124L9.2, WFDC1, CACNA1D, FBXL18, NANOG, TRIM72, NOS1, AL023875.1, ZNF37BP, ZNF850, MARVELD3, UBE2D4

Transcription factor: ZNF83 (zinc finger protein 83)
